# glycine betaine transport

Organism: Bos taurus
Source: Gene Ontology annotations
Aspect: biological process
Evidence codes: IEA electronic annotation

The directed movement of glycine betaine, N-trimethylglycine, into, out of or within a cell, or between cells, by means of some agent such as a transporter or pore.

Genes annotated directly (1):
- SLC7A6 (solute carrier family 7 member 6): involved in, IEA

Identifier: GO:0031460
Synonyms: N-trimethylglycine transport
Parent terms: is a amino-acid betaine transport
